GO term: nuclear receptor-mediated corticosteroid signaling pathway
Species: Xenopus tropicalis
Database: Gene Ontology annotations
Description: A nuclear receptor-mediated signaling pathway initiated by a corticosteroid binding to an intracellular receptor of the nuclear receptor protein family, and ending with regulation of a downstream cellular process, e.g. transcription.
Identifier: GO:0031958
Synonyms: intracellular corticosteroid receptor signaling pathway
Parent terms: is a nuclear receptor-mediated steroid hormone signaling pathway
Child terms with annotated genes: nuclear receptor-mediated glucocorticoid signaling pathway (1)
Aspect: biological process
Evidence codes: IEA electronic annotation

Genes annotated directly (1):
- nr3c1 (nuclear receptor subfamily 3 group C member 1): acts upstream of or within, IEA
